regulation of translational termination
Candida albicans SC5314, Gene Ontology annotations

Any process that modulates the frequency, rate or extent of translational termination.

Identifier: GO:0006449
Parent terms: is a regulation of translation; is a regulation of protein-containing complex disassembly
Regulates: regulates translational termination
Aspect: biological process
Evidence codes: IBA biological aspect of ancestor

Genes annotated directly (1):
- OFD1 (oxidative DNA demethylase): involved in, IBA
